Organism: Homo sapiens
Source: DSigDB
Evidence: PubChem bioassay activity

Targets (61):
- HSPB1 (heat shock protein family B (small) member 1): Ratio Potency (uM) 1.54845 uM; Ratio Potency (uM) 9.43844 uM
- DRD3 (dopamine receptor D3)
- GMNN (geminin DNA replication inhibitor): Potency 0.7499 uM; Potency 0.92 uM; Potency 5.9569 uM
- HNF4A (hepatocyte nuclear factor 4 alpha)
- CFTR (CF transmembrane conductance regulator)
- GNA15 (G protein subunit alpha 15)
- PPARG (peroxisome proliferator activated receptor gamma): Ratio Potency (uM) 0.462271 uM; Ratio Potency (uM) 2.21476 uM
- TLR9 (toll like receptor 9): IC50 6.339 uM
- MITF (melanocyte inducing transcription factor)
- RGS12 (regulator of G protein signaling 12)
- RIPK2 (receptor interacting serine/threonine kinase 2): IC50 1.402 uM
- HTT (huntingtin): Potency 2.5119 uM
- TAAR1 (trace amine associated receptor 1)
- PTGER2 (prostaglandin E receptor 2)
- IDH1 (isocitrate dehydrogenase (NADP(+)) 1): Potency 2.3109 uM
- PRMT1 (protein arginine methyltransferase 1)
- ESR1 (estrogen receptor 1): Ratio Potency (uM) 4.50024 uM; Ratio Potency (uM) 21.8778 uM; Potency 30.1065 uM; Potency 54.941 uM
- TNFRSF10B (TNF receptor superfamily member 10b)
- IDE (insulin degrading enzyme)
- NFE2L2 (NFE2 like bZIP transcription factor 2): Ratio Potency (uM) 0.33082 uM; Ratio Potency (uM) 0.618824 uM
- NR1H4 (nuclear receptor subfamily 1 group H member 4): Potency 8.9125 uM; Ratio Potency (uM) 14.9589 uM
- ALOX15 (arachidonate 15-lipoxygenase): Potency 1.2589 uM
- CHRM4 (cholinergic receptor muscarinic 4)
- TNNI3 (troponin I3, cardiac type)
- GNAI1 (G protein subunit alpha i1)
- NLRP3 (NLR family pyrin domain containing 3)
- MRGPRX1 (MAS related GPR family member X1)
- PPARD (peroxisome proliferator activated receptor delta): Ratio Potency (uM) 3.88952 uM; Ratio Potency (uM) 7.49722 uM
- PLK1 (polo like kinase 1): Potency 2.6679 uM
- MAPK1 (mitogen-activated protein kinase 1): Potency 10.0 uM; Potency 31.6228 uM
- CTDSP1 (CTD small phosphatase 1)
- ALDH1A1 (aldehyde dehydrogenase 1 family member A1): Potency 0.1778 uM
- MC4R (melanocortin 4 receptor)
- IL1B (interleukin 1 beta)
- NTSR1 (neurotensin receptor 1): EC50_Mean 4.37 uM
- TNNC1 (troponin C1, slow skeletal and cardiac type)
- RXRA (retinoid X receptor alpha): Potency 2.2387 uM
- ABHD5 (abhydrolase domain containing 5, lysophosphatidic acid acyltransferase)
- TP53 (tumor protein p53): Potency 1.0 uM; Potency 1.2589 uM
- OXTR (oxytocin receptor)
- HDAC3 (histone deacetylase 3)
- HCRTR1 (hypocretin receptor 1)
- PAX8 (paired box 8)
- TNNT2 (troponin T2, cardiac type)
- CYP19A1 (cytochrome P450 family 19 subfamily A member 1): Potency 1.0871 uM; Potency 5.9557 uM
- PADI4 (peptidyl arginine deiminase 4)
- ATXN2 (ataxin 2): Potency 4.4668 uM
- HSP90AA1 (heat shock protein 90 alpha family class A member 1): AC50_uM 2.311 uM
- NR2E3 (nuclear receptor subfamily 2 group E member 3)
- HPGD (15-hydroxyprostaglandin dehydrogenase): Potency 0.2818 uM
- VDR (vitamin D receptor): Potency 3.378 uM; Potency 11.2202 uM; Potency 79.4328 uM
- AR (androgen receptor): Ratio Potency (uM) 1.54845 uM; Potency 3.0896 uM; Potency 7.6959 uM; Potency 9.4392 uM
- MDM4 (MDM4 regulator of p53)
- EPAS1 (endothelial PAS domain protein 1)
- TDP1 (tyrosyl-DNA phosphodiesterase 1): Potency 0.206 uM; Potency 0.4109 uM; Potency 0.5805 uM
- CASP6 (caspase 6): AC50_uM 6.91 uM
- PLIN5 (perilipin 5)
- MDM2 (MDM2 proto-oncogene)
- SMAD3 (SMAD family member 3): Potency 4.4668 uM
- NOD2 (nucleotide binding oligomerization domain containing 2): IC50 1.402 uM
- FEN1 (flap structure-specific endonuclease 1): Potency 22.3872 uM

Compound: thimerosal
